# peptide-methionine (R)-S-oxide reductase activity

Organism: Gallus gallus
Source: Gene Ontology annotations
Aspect: molecular function
Evidence codes: IBA biological aspect of ancestor; IEA electronic annotation

Catalysis of the reaction: L-methionyl-[protein] + [thioredoxin]-disulfide + H2O = L-methionyl-(R)-S-oxide-[protein] + [thioredoxin]-dithiol.

Genes annotated directly (2):
- MSRB3 (methionine sulfoxide reductase B3): enables, IEA
- MSRB1 (methionine sulfoxide reductase B1): enables, IEA; IBA

Identifier: GO:0033743
Synonyms: protein-methionine-R-oxide reductase activity
Parent terms: is a oxidoreductase activity, acting on a sulfur group of donors, disulfide as acceptor; is a catalytic activity, acting on a protein
